# cfa-miR-1185

Organism: Canis lupus familiaris
Source: miRDB v6.0
Method: targets predicted by MirTarget, scored from 50 to 100; a score above 80 is most likely real

Predicted targets, score 80 to 90 (88):
- ACYP1 (acylphosphatase 1)
- AGTR1 (angiotensin II receptor type 1)
- AKAP6 (A-kinase anchoring protein 6)
- AP1G1 (adaptor related protein complex 1 subunit gamma 1)
- ARHGEF33 (Rho guanine nucleotide exchange factor 33)
- ATP8B2 (ATPase phospholipid transporting 8B2)
- BEND7 (BEN domain containing 7)
- CADM2 (cell adhesion molecule 2)
- CBFA2T2 (CBFA2/RUNX1 partner transcriptional co-repressor 2)
- CCDC126 (coiled-coil domain containing 126)
- CCDC141 (coiled-coil domain containing 141)
- CFL2 (cofilin 2)
- CNTN3 (contactin 3)
- CNTN5 (contactin 5)
- COMMD6 (COMM domain containing 6)
- CRISPLD1 (cysteine rich secretory protein LCCL domain containing 1)
- CSNK1G3 (casein kinase 1 gamma 3)
- DCUN1D4 (defective in cullin neddylation 1 domain containing 4)
- DEPDC7 (DEP domain containing 7)
- DNAJB4 (DnaJ heat shock protein family (Hsp40) member B4)
- DUSP18 (dual specificity phosphatase 18)
- EHHADH (enoyl-CoA hydratase and 3-hydroxyacyl CoA dehydrogenase)
- EXOSC1 (exosome component 1)
- FAM91A1 (family with sequence similarity 91 member A1)
- FBXO34 (F-box protein 34)
- FGF13 (fibroblast growth factor 13)
- FLI1 (Fli-1 proto-oncogene, ETS transcription factor)
- FOSL2 (FOS like 2, AP-1 transcription factor subunit)
- FXR1 (FMR1 autosomal homolog 1)
- GABPB1 (GA binding protein transcription factor subunit beta 1)
- GCC2 (GRIP and coiled-coil domain containing 2)
- GOLGA7 (golgin A7)
- GTF2I (general transcription factor IIi)
- HNRNPU (heterogeneous nuclear ribonucleoprotein U)
- HOXA1 (homeobox A1)
- HYCC2 (hyccin PI4KA lipid kinase complex subunit 2)
- IRX5 (iroquois homeobox 5)
- KCNG3 (potassium voltage-gated channel modifier subfamily G member 3)
- KHDRBS3 (KH RNA binding domain containing, signal transduction associated 3)
- KIF3A (kinesin family member 3A)
- LANCL1 (LanC like glutathione S-transferase 1)
- LMBRD2 (LMBR1 domain containing 2)
- LMO1 (LIM domain only 1)
- LOC102156679 (zinc finger protein 850-like)
- LOC481939 (V-type proton ATPase subunit G 1-like)
- LOC487974 (myotubularin-related protein 12-like)
- LOC608513 (uncharacterized LOC608513)
- MAPK8 (mitogen-activated protein kinase 8)
- MPZ (myelin protein zero)
- MRPL1 (mitochondrial ribosomal protein L1)
- MTMR9 (myotubularin related protein 9)
- NAA20 (N-alpha-acetyltransferase 20, NatB catalytic subunit)
- NALCN (sodium leak channel, non-selective)
- NDRG4 (NDRG family member 4)
- NXT2 (nuclear transport factor 2 like export factor 2)
- OCIAD1 (OCIA domain containing 1)
- PAFAH1B1 (platelet activating factor acetylhydrolase 1b regulatory subunit 1)
- PANK3 (pantothenate kinase 3)
- PDE4DIP (phosphodiesterase 4D interacting protein)
- PDK4 (pyruvate dehydrogenase kinase 4)
- PDZK1 (PDZ domain containing 1)
- PGM2L1 (phosphoglucomutase 2 like 1)
- PHF13 (PHD finger protein 13)
- PLEKHA1 (pleckstrin homology domain containing A1)
- PLEKHM3 (pleckstrin homology domain containing M3)
- PRICKLE1 (prickle planar cell polarity protein 1)
- PRLHR (prolactin releasing hormone receptor)
- PRR12 (proline rich 12)
- PSRC1 (proline and serine rich coiled-coil 1)
- PTPRC (protein tyrosine phosphatase receptor type C)
- RAB23 (RAB23, member RAS oncogene family)
- RBPMS (RNA binding protein, mRNA processing factor)
- RO60 (Ro60, Y RNA binding protein)
- RRH (retinal pigment epithelium-derived rhodopsin homolog)
- SASH1 (SAM and SH3 domain containing 1)
- SECISBP2L (SECIS binding protein 2 like)
- SHMT1 (serine hydroxymethyltransferase 1)
- SRI (sorcin)
- ST8SIA3 (ST8 alpha-N-acetyl-neuraminide alpha-2,8-sialyltransferase 3)
- TNFRSF11B (TNF receptor superfamily member 11b)
- TRIP4 (thyroid hormone receptor interactor 4)
- UBE2D1 (ubiquitin conjugating enzyme E2 D1)
- USP27X (ubiquitin specific peptidase 27 X-linked)
- VKORC1L1 (vitamin K epoxide reductase complex subunit 1 like 1)
- ZEB1 (zinc finger E-box binding homeobox 1)
- ZNF280D (zinc finger protein 280D)
- ZNF367 (zinc finger protein 367)
- ZNRF3 (zinc and ring finger 3)

Predicted targets, score 90 to 100 (54):
- ABL1 (ABL proto-oncogene 1, non-receptor tyrosine kinase)
- ARID4B (AT-rich interaction domain 4B)
- ATRX (ATRX chromatin remodeler)
- BACH2 (BTB domain and CNC homolog 2)
- BAG3 (BAG cochaperone 3)
- CASP8AP2 (caspase 8 associated protein 2)
- CMSS1 (cms1 ribosomal small subunit homolog)
- CNR1 (cannabinoid receptor 1)
- CTTNBP2NL (CTTNBP2 N-terminal like)
- DNALI1 (dynein axonemal light intermediate chain 1)
- DST (dystonin)
- E2F6 (E2F transcription factor 6)
- EEA1 (early endosome antigen 1)
- FMC1 (formation of mitochondrial complex V assembly factor 1 homolog)
- FRMPD4 (FERM and PDZ domain containing 4)
- GOLPH3L (golgi phosphoprotein 3 like)
- HIPK3 (homeodomain interacting protein kinase 3)
- IKZF2 (IKAROS family zinc finger 2)
- LRP1B (LDL receptor related protein 1B)
- LRP6 (LDL receptor related protein 6)
- LSM14A (LSM14A mRNA processing body assembly factor)
- MBNL1 (muscleblind like splicing regulator 1)
- MBNL2 (muscleblind like splicing regulator 2)
- MRPL57 (mitochondrial ribosomal protein L57)
- MS4A13 (membrane spanning 4-domains A13)
- MYCBP2 (MYC binding protein 2)
- NRIP1 (nuclear receptor interacting protein 1)
- PCSK2 (proprotein convertase subtilisin/kexin type 2)
- PDE5A (phosphodiesterase 5A)
- PPP1R2 (protein phosphatase 1 regulatory inhibitor subunit 2)
- PPP2CB (protein phosphatase 2 catalytic subunit beta)
- PPP4R2 (protein phosphatase 4 regulatory subunit 2)
- PUM2 (pumilio RNA binding family member 2)
- RANBP2 (RAN binding protein 2)
- RBM27 (RNA binding motif protein 27)
- REV3L (REV3 like, DNA directed polymerase zeta catalytic subunit)
- RGS5 (regulator of G protein signaling 5)
- RICTOR (RPTOR independent companion of MTOR complex 2)
- SLAIN2 (SLAIN motif family member 2)
- SLC30A8 (solute carrier family 30 member 8)
- SLC6A14 (solute carrier family 6 member 14)
- SNX3 (sorting nexin 3)
- SORT1 (sortilin 1)
- TBC1D2 (TBC1 domain family member 2)
- THEMIS2 (thymocyte selection associated family member 2)
- THSD7A (thrombospondin type 1 domain containing 7A)
- TMPO (thymopoietin)
- TRAM1 (translocation associated membrane protein 1)
- TRAPPC10 (trafficking protein particle complex subunit 10)
- U2SURP (U2 snRNP associated SURP domain containing)
- USP25 (ubiquitin specific peptidase 25)
- USP32 (ubiquitin specific peptidase 32)
- WDR49 (WD repeat domain 49)
- ZNF518A (zinc finger protein 518A)

Transcript models since retired from RefSeq, score 80 or more (287):
XM_003431985, XM_003433767, XM_003640247, XM_005615425, XM_005615963, XM_005616760, XM_005616962, XM_005616963, XM_005617122, XM_005617123, XM_005617124, XM_005617127, XM_005617128, XM_005617969, XM_005617970, XM_005617971, XM_005617972, XM_005617973, XM_005618187, XM_005618188, XM_005618655, XM_005618657, XM_005619526, XM_005619566, XM_005620142,
XM_005622060, XM_005622789, XM_005623424, XM_005623670, XM_005623887, XM_005624676, XM_005625572, XM_005625923, XM_005626452, XM_005626454, XM_005626455, XM_005626456, XM_005626457, XM_005626458, XM_005626459, XM_005626519, XM_005626520, XM_005626521, XM_005626522, XM_005626523, XM_005626859, XM_005626860, XM_005626861, XM_005626862, XM_005627034,
XM_005627035, XM_005627037, XM_005627039, XM_005627504, XM_005628183, XM_005628184, XM_005628649, XM_005628655, XM_005628656, XM_005629406, XM_005629432, XM_005629711, XM_005629904, XM_005629945, XM_005629946, XM_005629947, XM_005629948, XM_005629949, XM_005629950, XM_005629951, XM_005629952, XM_005629953, XM_005629954, XM_005629955, XM_005629956,
XM_005630126, XM_005630128, XM_005630168, XM_005630865, XM_005632250, XM_005634060, XM_005634577, XM_005634579, XM_005634581, XM_005634582, XM_005634583, XM_005634584, XM_005634585, XM_005634586, XM_005634690, XM_005634941, XM_005634942, XM_005636401, XM_005637931, XM_005638402, XM_005638403, XM_005638765, XM_005638766, XM_005639043, XM_005639044,
XM_005639045, XM_005639046, XM_005639099, XM_005639270, XM_005639384, XM_005639385, XM_005639386, XM_005639705, XM_005639719, XM_005639720, XM_005639721, XM_005639722, XM_005639723, XM_005639794, XM_005640363, XM_005640615, XM_005640940, XM_005641204, XM_005641206, XM_005641207, XM_005641515, XM_005641516, XM_014106275, XM_014106283, XM_014106284,
XM_014106285, XM_014106286, XM_014106287, XM_014106289, XM_014106291, XM_014106293, XM_014106294, XM_014106295, XM_014106498, XM_014106546, XM_014106875, XM_014107073, XM_014107074, XM_014107075, XM_014107076, XM_014107077, XM_014107078, XM_014107928, XM_014108042, XM_014108789, XM_014108899, XM_014109043, XM_014109166, XM_014109167, XM_014109175,
XM_014109177, XM_014109459, XM_014109555, XM_014109759, XM_014109763, XM_014109885, XM_014110029, XM_014110165, XM_014110777, XM_014111010, XM_014111039, XM_014111041, XM_014111060, XM_014111065, XM_014111087, XM_014111089, XM_014111090, XM_014111091, XM_014111407, XM_014111451, XM_014111485, XM_014111499, XM_014111515, XM_014111637, XM_014111638,
XM_014111639, XM_014111739, XM_014112646, XM_014113124, XM_014113126, XM_014113128, XM_014113871, XM_014113872, XM_014113873, XM_014114763, XM_014114988, XM_014115017, XM_014115054, XM_014115389, XM_014115682, XM_014115688, XM_014115835, XM_014115836, XM_014116140, XM_014116271, XM_014116874, XM_014117384, XM_014117385, XM_014117404, XM_014117413,
XM_014117422, XM_014117425, XM_014117428, XM_014117433, XM_014117436, XM_014117438, XM_014117997, XM_014118027, XM_014118028, XM_014118082, XM_014118084, XM_014118086, XM_014118087, XM_014118089, XM_014118154, XM_014118155, XM_014118166, XM_014118217, XM_014118218, XM_014118253, XM_014118693, XM_014118694, XM_014118794, XM_014118795, XM_014118796,
XM_014118799, XM_014118800, XM_014118801, XM_014119285, XM_014119286, XM_014119287, XM_014119289, XM_014119295, XM_014119296, XM_014119555, XM_014119810, XM_014120009, XM_014120015, XM_014120020, XM_014120140, XM_014120141, XM_014120142, XM_014120144, XM_014120145, XM_014120146, XM_014120421, XM_014120598, XM_014120600, XM_014120711, XM_014120759,
XM_014120778, XM_014120951, XM_014121374, XM_014121467, XM_014121516, XM_014121984, XM_014121985, XM_014122426, XM_014122638, XM_014122724, XM_014122725, XM_014122726, XM_014122729, XM_014122810, XM_532230, XM_533554, XM_535990, XM_536035, XM_536302, XM_536491, XM_537589, XM_538815, XM_539054, XM_539446, XM_543764,
XM_545551, XM_548736, XM_845564, XM_845709, XM_846461, XM_846524, XM_847139, XM_857127, XM_857191, XM_859382, XM_861130, XM_863433
